protein sumoylation
Homo sapiens, Harmonizome dataset GO Biological Process Annotations 2025

The process in which a SUMO protein (small ubiquitin-related modifier) is conjugated to a target protein via an isopeptide bond between the carboxyl terminus of SUMO with an epsilon-amino group of a lysine residue of the target protein. (Gene Ontology, GO_0016925)

Link: http://amigo.geneontology.org/amigo/term/GO:0016925
Set type: biological process
Association: gene-biological process associations from curated gene annotations
Measurement: association by literature curation

Genes (45):
- BCL11A (BCL11 transcription factor A)
- CBX4 (chromobox 4)
- CDKN2A (cyclin dependent kinase inhibitor 2A)
- EGR2 (early growth response 2)
- EID3 (EP300 interacting inhibitor of differentiation 3)
- EYA1 (EYA transcriptional coactivator and phosphatase 1)
- HDAC4 (histone deacetylase 4)
- HDAC7 (histone deacetylase 7)
- IFIH1 (interferon induced with helicase C domain 1)
- KIAA1586 (KIAA1586)
- MDM2 (MDM2 proto-oncogene)
- NSMCE1 (NSE1 component of SMC5/6 complex)
- NSMCE2 (NSE2 SUMO ligase component of SMC5/6 complex)
- NSMCE3 (NSE3 component of SMC5/6 complex)
- NSMCE4A (NSE4A component of SMC5/6 complex)
- PIAS1 (protein inhibitor of activated STAT 1)
- PIAS2 (protein inhibitor of activated STAT 2)
- PIAS3 (protein inhibitor of activated STAT 3)
- PIAS4 (protein inhibitor of activated STAT 4)
- PML (PML nuclear body scaffold)
- RANBP2 (RAN binding protein 2)
- RANGAP1 (Ran GTPase activating protein 1)
- SAE1 (SUMO1 activating enzyme subunit 1)
- SENP1 (SUMO specific peptidase 1)
- SENP2 (SUMO specific peptidase 2)
- SENP5 (SUMO specific peptidase 5)
- SLF1 (SMC5/6 complex localization factor 1)
- SLF2 (SMC5/6 complex localization factor 2)
- SMC5 (structural maintenance of chromosomes 5)
- SMC6 (structural maintenance of chromosomes 6)
- STX1A (syntaxin 1A)
- SUMO1 (small ubiquitin like modifier 1)
- SUMO2 (small ubiquitin like modifier 2)
- SUMO4 (small ubiquitin like modifier 4)
- TOPORS (TOP1 binding arginine/serine rich protein, E3 ubiquitin ligase)
- TRIM27 (tripartite motif containing 27)
- TRIM28 (tripartite motif containing 28)
- TRPM4 (transient receptor potential cation channel subfamily M member 4)
- UBA2 (ubiquitin like modifier activating enzyme 2)
- UBE2I (ubiquitin conjugating enzyme E2 I)
- UHRF2 (ubiquitin like with PHD and ring finger domains 2)
- ZBED1 (zinc finger BED-type containing 1)
- ZMIZ1 (zinc finger MIZ-type containing 1)
- ZMIZ2 (zinc finger MIZ-type containing 2)
- ZNF451 (zinc finger protein 451)
